Organism: Mus musculus
Source: MSigDB 2026.2.Mm, GO biological process

Members (43):
Nfkb1, Inhba, Slc26a6, Map3k7, Ppp3ca, Rock1, Camk2a, Prkcd, Cyba, Cdc6, Nr3c2, Mrgprh, Agtr1a, Rac1, Prkca, Slc30a10, Kdm6a, Rock2, Src, Sirt6, Nppa, Agtr2, Nono, Ptpn1, Ddr2,
Car2, Rela, Ren1, Ahcyl1, Fam114a1, Rap1gds1, Nfe2l2, Ang2, Cav1, Agtrap, Ace, Actn2, Agt, Hsf1, Mas1, Prkd1, Rbfox2, Agtr1b

Gene set: GOBP_CELLULAR_RESPONSE_TO_ANGIOTENSIN
cellular response to angiotensin
Exact source: GO:1904385
